# PD179485

Organism: Homo sapiens
Source: Probes & Drugs

Targets (4):
- OPRD1 (opioid receptor delta 1): cellular pActivity 5.09
- OPRK1 (opioid receptor kappa 1): cellular pActivity 6.41
- OPRL1 (opioid related nociceptin receptor 1): cellular pActivity 7.77
- OPRM1 (opioid receptor mu 1): cellular pActivity 6.39
